Organism: Sus scrofa
Source: Gene Ontology annotations
Aspect: biological process
Evidence codes: IEA electronic annotation

Genes annotated directly: involved in, IEA (4):
NKD1, RSPO3, SFRP1, WNT5A

Further genes annotated to more specific terms (2):
DAB2 PLEKHA4

GO term: positive regulation of non-canonical Wnt signaling pathway
Any process that activates or increases the frequency, rate or extent of non-canonical Wnt-activated signaling pathway.
Identifier: GO:2000052
Synonyms: positive regulation of beta-catenin-independent Wnt receptor signaling pathway; positive regulation of non-canonical Wnt receptor signaling pathway; positive regulation of non-canonical Wnt receptor signalling pathway; positive regulation of non-canonical Wnt-activated signaling pathway
Parent terms: is a positive regulation of Wnt signaling pathway; is a regulation of non-canonical Wnt signaling pathway
Regulates: positively regulates non-canonical Wnt signaling pathway
Child terms with annotated genes: positive regulation of Wnt signaling pathway, planar cell polarity pathway (3)
